microRNA set: RP1-102E24.8
Species: Homo sapiens
Database: miEAA, NPInter mature

microRNAs (1):
hsa-miR-106a-3p
